Organism: Homo sapiens
Source: Harmonizome dataset GO Biological Process Annotations 2023
Set type: biological process
Association: gene-biological process associations from curated gene annotations
Measurement: association by literature curation

Genes (18):
- NADK2 (NAD kinase 2, mitochondrial)
- MDH1 (malate dehydrogenase 1)
- G6PD (glucose-6-phosphate dehydrogenase)
- NOX1 (NADPH oxidase 1)
- GPD1L (glycerol-3-phosphate dehydrogenase 1 like)
- CD38 (CD38 molecule)
- KRT17 (keratin 17)
- IDH1 (isocitrate dehydrogenase (NADP(+)) 1)
- NMRK2 (nicotinamide riboside kinase 2)
- KMO (kynurenine 3-monooxygenase)
- NMRK1 (nicotinamide riboside kinase 1)
- FMO2 (flavin containing dimethylaniline monoxygenase 2)
- NAXE (NAD(P)HX epimerase)
- ME1 (malic enzyme 1)
- TP53I3 (tumor protein p53 inducible protein 3)
- QPRT (quinolinate phosphoribosyltransferase)
- IDH2 (isocitrate dehydrogenase (NADP(+)) 2)
- NOCT (nocturnin)

Gene set: nicotinamide nucleotide metabolic process
The chemical reactions and pathways involving nicotinamide nucleotides, any nucleotide that contains combined nicotinamide. (Gene Ontology, GO_0046496)
Link: http://amigo.geneontology.org/amigo/term/GO_0046496
